# pstat3

Organism: Homo sapiens
Source: Harmonizome dataset GeneRIF Biological Term Annotations
Set type: biological term
Association: gene-biological term associations from literature-supported statements describing functions of genes
Measurement: association by literature curation

Genes (45):
- IFI16 (interferon gamma inducible protein 16)
- PTGS2 (prostaglandin-endoperoxide synthase 2)
- ATF2 (activating transcription factor 2)
- JAK2 (Janus kinase 2)
- IL6R (interleukin 6 receptor)
- NOS2 (nitric oxide synthase 2)
- VEGFA (vascular endothelial growth factor A)
- AKT1 (AKT serine/threonine kinase 1)
- PTPN6 (protein tyrosine phosphatase non-receptor type 6)
- IL6 (interleukin 6)
- TP53 (tumor protein p53)
- CA9 (carbonic anhydrase 9)
- CD34 (CD34 molecule)
- STAT5A (signal transducer and activator of transcription 5A)
- MAPK3 (mitogen-activated protein kinase 3)
- FSCN1 (fascin actin-bundling protein 1)
- MAPK1 (mitogen-activated protein kinase 1)
- HAMP (hepcidin antimicrobial peptide)
- SPP1 (secreted phosphoprotein 1)
- TBX21 (T-box transcription factor 21)
- STAT5B (signal transducer and activator of transcription 5B)
- SRC (SRC proto-oncogene, non-receptor tyrosine kinase)
- HIF1A (hypoxia inducible factor 1 subunit alpha)
- VEGFC (vascular endothelial growth factor C)
- STAT3 (signal transducer and activator of transcription 3)
- IL17A (interleukin 17A)
- CRIPTO (cripto, EGF-CFC family member)
- UBE2N (ubiquitin conjugating enzyme E2 N)
- ERBB2 (erb-b2 receptor tyrosine kinase 2)
- EGFR (epidermal growth factor receptor)
- TIMP1 (TIMP metallopeptidase inhibitor 1)
- JAK1 (Janus kinase 1)
- SOCS3 (suppressor of cytokine signaling 3)
- MCL1 (MCL1 apoptosis regulator, BCL2 family member)
- MDM2 (MDM2 proto-oncogene)
- AR (androgen receptor)
- STAT1 (signal transducer and activator of transcription 1)
- CREB1 (cAMP responsive element binding protein 1)
- IL11 (interleukin 11)
- IL6ST (interleukin 6 cytokine family signal transducer)
- NDUFA13 (NADH:ubiquinone oxidoreductase subunit A13)
- CXCL8 (C-X-C motif chemokine ligand 8)
- MIR4516 (microRNA 4516)
- CDK6 (cyclin dependent kinase 6)
- FER (FER tyrosine kinase)
